Gene list: MP:0004396 decreased cochlear inner hair cell number
Species: Mus musculus
Database: Enrichr library MGI Mammalian Phenotype 2017
Set type: genes associated with a phenotype

Genes (9):
Igf1r, Hr, Cdh23, Srrm4, Map3k1, Cdkn2d, Six1, Slc17a8, Slc44a2
